Disease: Charcot-Marie-Tooth disease X-linked dominant 1
Species: Mus musculus
Database: Alliance of Genome Resources disease annotations
Description: A Charcot-Marie-Tooth disease X-linked that has material basis in hemizygous or heterozygous mutation in the GJB1 gene on chromosome Xq13.
Identifier: DOID:0110209
Synonyms: Charcot-Marie-Tooth Disease, X-Linked, 1; CHARCOT-MARIE-TOOTH-LIKE DISEASE; Charcot-Marie-Tooth Neuropathy, X-Linked, 1; Charcot-Marie-Tooth neuropathy X-linked dominant 1; Charcot-Marie-Tooth peroneal muscular atrophy, X-linked; CMT1X
Parent terms: is a Charcot-Marie-Tooth disease type X; is a X-linked dominant disease
Evidence codes: IEA electronic annotation; TAS traceable author statement

Associated genes (1):
- Gjb1 (gap junction protein, beta 1): implicated, TAS (Gjb1<tm1Kwi>) PMID:9169515; TAS (Gjb1<em4Rwb>) PMID:37551045; TAS (Gjb1<em2Rwb>) PMID:37551045; 4 more | implicated via orthology, IEA based on GJB1 (Hsa)
